Disease: DICER1 syndrome
Species: Mus musculus
Database: Alliance of Genome Resources disease annotations
Description: A syndrome that is characterized by an increased risk of developing pleuropulmonary blastoma, multinodular goiter, ovarian Sertoli-Leydig cell tumors, and/or other types of tumors, and that has material basis in heterozygous mutation in the DICER1 gene on chromosome 14q32. Mutations of the gene encoding the endoribonuclease, Dicer, disrupts the biogenesis and processing of miRNAs with subsequent disruption in control of gene expression.
Identifier: DOID:0081063
Synonyms: Pleuro-pulmonary blastoma familial tumor susceptibility; Pleuro-pulmonary blastoma familial tumor susceptibility syndrome; Pleuropulmonary blastoma familial tumor susceptibility syndrome; PPB familial tumor susceptibility syndrome
Parent terms: is a autosomal dominant disease; is a syndrome; is a pulmonary blastoma
Evidence codes: IEA electronic annotation

Associated genes (1):
- Dicer1 (dicer 1, ribonuclease type III): implicated via orthology, IEA based on DICER1 (Hsa)
